Organism: Homo sapiens
Source: miEAA, miRTarBase mature

microRNAs (21):
- hsa-miR-525-5p
- hsa-miR-6740-3p
- hsa-miR-4293
- hsa-miR-766-3p
- hsa-miR-26a-5p
- hsa-miR-4421
- hsa-miR-99a-5p
- hsa-miR-186-5p
- hsa-miR-515-5p
- hsa-miR-596
- hsa-miR-196a-3p
- hsa-miR-519e-5p
- hsa-miR-520a-5p
- hsa-miR-629-3p
- hsa-miR-3925-3p
- hsa-miR-3123
- hsa-miR-5699-3p
- hsa-miR-214-5p
- hsa-miR-622
- hsa-miR-3919
- hsa-miR-139-5p

microRNA set: RPS26
